NFE2L2 (NFE2 like bZIP transcription factor 2)
Homo sapiens, ChEA3 tissue library, adipose

Content: genes co-expressed with the factor in samples of this tissue

Co-expressed genes (300):
ARL13B, RBM7, MAP3K7, UBE2J1, UBTD2, SS18, TRAM1, SMIM14, ZNF146, IFT57, TRIQK, TXNDC15, ZNF300, RPAP3, RAB8B, GLT8D1, NKAPD1, MAP4K5, EFCAB7, NUCB2, PIBF1, ARMCX3, TAX1BP1, NT5C2, POLR2M,
POGLUT3, CHIC1, KIFAP3, KCTD9, PPIL4, TCEA1, EID1, IFI16, STAM2, NCOA7, RSL24D1, NFYB, SMNDC1, TBK1, BIRC2, JOSD1, PNRC2, UBXN4, HNRNPR, GOPC, MEDAG, DPY19L3, C1R, DCN, ETAA1,
PSEN1, SERBP1, FZD6, DEK, CYP2U1, HMGN4, TCEAL4, ERGIC2, CWC22, SEPTIN7, NEK1, RPL15, ZNF12, RLIG1, PAPOLA, IL1R1, MSANTD4, FAM3C, BLZF1, CRY1, ZBTB1, PRPF40A, LAMP2, PIGK, NCBP2,
DSE, MYNN, CBX3, IFT80, TMX3, TCEAL1, BMI1, GNG12, SUZ12, PPHLN1, ZZZ3, ARL5B, NUDT21, ADSS2, RECQL, ACVR1, PCGF5, UFL1, SCFD1, SUPT16H, SPTLC1, PRRC1, PHAX, ESF1, ELF1,
SELENOF, ABHD13, TMEM237, RAB31, ZBTB2, UST, LAMTOR3, BBX, JRKL, COMMD2, SLC35B3, TCEAL8, TAF7, TMEM123, SMARCAD1, RWDD4, TDP2, SAMHD1, ATG4C, FBXO30, FNDC3A, SRGAP2C, RAB10, HACD4, PKD2,
SRGN, TMEM50A, ANGPTL1, UBE2D1, KRR1, IFT74, RYK, RAB27A, ARL1, IFNAR1, FKBP7, ZNF230, GOLGA5, CDC27, ATP11C, STX2, MOB1A, BCLAF1, NEXN, TBX18, UBQLN2, SNAI2, ERLEC1, SRP72, PCNP,
DSTN, TWF1, MLF1, SPCS3, ADD3, ZNF354C, CNEP1R1, SH3BGRL, METTL14, MAP9, CSGALNACT2, CWC27, EFR3A, CLINT1, ZDHHC6, TMOD3, KRAS, BBS12, ZC3H15, ARFGAP3, SMC5, SMARCA1, BBS10, SREK1IP1, NIPAL2,
ZNF197, PPP1CB, VPS4B, UTP23, FAR1, URI1, ZFR, BRCC3, ARRDC4, FYTTD1, PLPP3, GCC2, EEF1A1, VPS37A, SPART, C1S, CNIH1, TRMT11, LZTFL1, DPY19L4, BRMS1L, BLMH, DYNLT3, TMEM267, ACBD3,
HDAC2, SLC11A2, CEBPZ, RAB5A, ZCCHC10, ACTR2, SMARCE1, EXTL2, KATNA1, SPIN1, CTSO, ZNHIT6, CCDC80, MED21, RAD1, ERI1, PSMD5, PRTFDC1, SLFN11, SENP6, SOCS4, GPBP1, ELMOD2, BIVM, MTREX,
CFAP36, SNRNP48, USP1, RAB3GAP1, HMGXB4, ARMCX1, MRFAP1L1, C1RL, SGTB, LAMB1, RPL7, RPL6, ZNF214, OMD, LYRM2, HMGN1, JAZF1, ATL1, CD59, GOLM1, TANK, SMIM15, TBC1D23, EIF3H, MFAP5,
HNRNPA1, GORAB, GNB4, AEBP2, KDELR2, NPM1, WIPF1, CHSY1, CASP3, FAM149B1, LY96, SLC71A2, TMEM39A, RIOK1, ATP6AP2, NNMT, KLHL9, GCLM, CDK19, GOLM2, BDH2, CEP290, IPMK, KIAA1143, PRNP,
NAPEPLD, TMX4, DYNC1I2, TMEM263, ANKIB1, BTBD1, G3BP2, ADAM10, TIPRL, WDR41, TMA16, MRFAP1, TMED10, DAB2, KRIT1, HAT1, TASP1, SLC35A5, GMPS, PHF20, OTUD4, RNF139, MINDY2, ASB7, PSMD12
